preaxial polydactyly I
Rattus norvegicus, Alliance of Genome Resources disease annotations

A polydactyly characterized by the duplication of one or more skeletal components of a biphalangeal thumb and/or hallux that has material basis in homozygous mutation in the GLI1 gene (165220) on chromosome 12q13.

Identifier: DOID:0060987
Synonyms: PPD1; preaxial polydactyly type 1; Thumb polydactyly
Parent terms: is a autosomal recessive disease; is a Preaxial Polydactyly
Evidence codes: IEA electronic annotation

Associated genes (1):
- Gli1 (GLI family zinc finger 1): implicated via orthology, IEA based on GLI1 (Hsa)
